Organism: Homo sapiens
Source: Harmonizome dataset DISEASES Text-mining Gene-Disease Association Evidence Scores 2025
Set type: disease
Association: gene-disease associations from automated text-mining of biomedical literature
Measurement: association by text-mining

Genes (56):
- HSPD1 (heat shock protein family D (Hsp60) member 1)
- SAMM50 (SAMM50 sorting and assembly machinery component)
- IFNG (interferon gamma)
- VIPR1 (vasoactive intestinal peptide receptor 1)
- TLR4 (toll like receptor 4)
- ARID4B (AT-rich interaction domain 4B)
- RAD51 (RAD51 recombinase)
- SRR (serine racemase)
- NCAPD3 (non-SMC condensin II complex subunit D3)
- CD4 (CD4 molecule)
- ABCB11 (ATP binding cassette subfamily B member 11)
- TLR5 (toll like receptor 5)
- CD8A (CD8 subunit alpha)
- TFCP2 (transcription factor CP2)
- MXI1 (MAX interactor 1, dimerization protein)
- C21orf91 (chromosome 21 open reading frame 91)
- CENPC (centromere protein C)
- LTF (lactotransferrin)
- TNF (tumor necrosis factor)
- CTSA (cathepsin A)
- ERVW-1 (endogenous retrovirus group W member 1, envelope)
- ALB (albumin)
- IL1B (interleukin 1 beta)
- UGDH (UDP-glucose 6-dehydrogenase)
- ARSD (arylsulfatase D)
- MYD88 (MYD88 innate immune signal transduction adaptor)
- LAGE3 (L antigen family member 3)
- IL6 (interleukin 6)
- CLPB (ClpB family mitochondrial disaggregase)
- IL10 (interleukin 10)
- CSHL1 (chorionic somatomammotropin hormone like 1)
- IL18 (interleukin 18)
- VWA1 (von Willebrand factor A domain containing 1)
- KRT3 (keratin 3)
- PTP4A2 (protein tyrosine phosphatase 4A2)
- CFLAR (CASP8 and FADD like apoptosis regulator)
- ERV3-1 (endogenous retrovirus group 3 member 1, envelope)
- ERVFRD-1 (endogenous retrovirus group FRD member 1, envelope)
- IL17A (interleukin 17A)
- IL36A (interleukin 36 alpha)
- R3HCC1L (R3H domain and coiled-coil containing 1 like)
- IL2 (interleukin 2)
- CBS (cystathionine beta-synthase)
- PXDNL (peroxidasin like)
- PXDN (peroxidasin)
- TLR2 (toll like receptor 2)
- TSSK4 (testis specific serine kinase 4)
- MOSPD3 (motile sperm domain containing 3)
- PTRH1 (peptidyl-tRNA hydrolase 1 homolog)
- HTRA1 (HtrA serine peptidase 1)
- C3 (complement C3)
- NLRC4 (NLR family CARD domain containing 4)
- ACER3 (alkaline ceramidase 3)
- TLR9 (toll like receptor 9)
- LY96 (lymphocyte antigen 96)
- EPHA2 (EPH receptor A2)

Gene list: Glanders
A primary bacterial infectious disease that results_in septicemic infection, has_material_basis_in Burkholderia mallei, which is transmitted_by contact with tissues or body fluids of infected animals, or through mucosal surfaces such as the eyes and nose. The infection has_symptom fever, has_symptom chills, has_symptom sweating, has_symptom muscle aches, has_symptom chest pain, has_symptom muscle tightness, has_symptom headache, has_symptom mucopurulent nasal discharge, and has_symptom nodular lesions in the lungs. (Human Disease Ontology, DOID_13444)
